# FLT3 Signaling

Organism: Homo sapiens
Source: Harmonizome dataset Reactome Pathways 2024
Set type: pathway
Association: protein-pathway associations from curated pathways
Measurement: association by literature curation

Genes (38):
ABL2, AKT1, AKT2, AKT3, BCL2L11, CBL, CDKN1B, CSK, FLT3, FLT3LG, FOXO3, FYN, GAB2, GRAP2, GRB10, GRB2, HCK, HRAS, KRAS, LCK, NRAS, PIK3CA, PIK3R1, PTPN11, PTPRJ,
RPS27A, SH2B3, SLA, SLA2, SOCS2, SOCS6, SOS1, STAT5A, STAT5B, SYK, UBA52, UBB, UBC

Link: https://reactome.org/PathwayBrowser/#/R-HSA-9607240
